# 2'-Deoxyguanosine 5'-monophosphate

Organism: Homo sapiens
Source: Harmonizome dataset HMDB Metabolites of Enzymes
Set type: metabolite
Association: protein-metabolite associations by manual literature curation
Measurement: association by literature curation

Genes (10):
- DGUOK (deoxyguanosine kinase)
- GUK1 (guanylate kinase 1)
- ITPA (inosine triphosphatase)
- NT5C (5', 3'-nucleotidase, cytosolic)
- NT5C1A (5'-nucleotidase, cytosolic IA)
- NT5C1B (5'-nucleotidase, cytosolic IB)
- NT5C2 (5'-nucleotidase, cytosolic II)
- NT5C3A (5'-nucleotidase, cytosolic IIIA)
- NT5E (5'-nucleotidase ecto)
- NT5M (5',3'-nucleotidase, mitochondrial)

Link: http://www.hmdb.ca/metabolites/HMDB01044
